Organism: Homo sapiens
Source: Harmonizome dataset GeneRIF Biological Term Annotations
Set type: biological term
Association: gene-biological term associations from literature-supported statements describing functions of genes
Measurement: association by literature curation

Genes (107):
MYC, BMAL1, CYP2B6, IL2, FLT3, HLA-DPB1, NFKB1, RUNX1T1, ANKRD26, CREBBP, PHF6, RARA, FGFR3, SF3B1, WT1, NEWENTRY, CDK9, ADAMTS13, BRAF, CCL3, LMNA, TNFAIP3, LMO2, EPO, HLA-A,
CDKN2A, GSTM1, SPANXB1, CEBPA, TGFB2, ALK, GSTA1, ALAD, ASXL1, JAK2, IRAK4, SFN, SRSF2, CTLA4, PTGS2, CXCL12, PTPN11, ABCB1, CSF1, PAX4, CD52, PLAUR, TIMP2, SPHK2, CXCL10,
RAET1L, KRAS, STAT3, ITPA, YAP1, SDC1, CYP2J2, BMI1, BRCA2, ITGB3, IER3, U2AF1, PBK, GCSAM, RAG2, TP53, EPHA3, SORL1, AHSP, SBDS, GSTT1, RANBP2, F2, TLE1, CHST9,
VEGFA, CD74, TIMP1, DCK, ANXA2, BCL2L11, RUNX1, CR1, CYP3A4, MEFV, F5, FTH1, GSTP1, PTPN22, MMP9, PTX3, LYST, HLA-B, ERBB3, TET2, MMP2, CYLD, KLRK1, STK4, GATA1,
YY1, TUBB1, MTHFR, NRAS, HLA-C, HOXB4, CASP3

Gene set: hematologic
